# ASCL3 (achaete-scute family bHLH transcription factor 3)

Organism: Homo sapiens
Source: ChEA3 tissue library, muscle
Content: genes co-expressed with the factor in samples of this tissue

Co-expressed genes (300):
RP11-856M7.8, AC009286.1, AP000889.2, IGHVIII-76-1, AC123900.2, ANKRD60, RP11-11L12.2, MTND6P24, NIPA2P5, RP11-19N8.6, IFNA22P, NANOGNBP2, RP1-281H8.3, BEND3P2, OR7C2, RP11-472E5.3, RAP1BP2, RP11-467L19.8, OR11H1, IGHVII-74-1, OR10G2, RP13-228J13.9, RP11-291L19.1, VN1R82P, MTCO1P48,
CTD-3244O18.5, CTB-95B16.1, CHIAP3, RP11-18O11.2, CTAGE7P, CICP26, RP11-544M22.3, CTD-2012J19.1, RP11-49I11.2, CTD-2182N23.1, ABCD1P5, HSD3BP2, NARS1P2, OR56A1, RPS3AP2, GOLGA6L11P, FRG1DP, NDUFB10P2, RP11-45P22.2, AC009237.11, RP11-12A20.8, RP11-676F20.2, HMGB3P31, CTD-2323K18.3, RP3-508D13.1,
OR1B1, TAF9P1, TAF9P2, PTCHD4, CTD-2542C24.9, CH507-236L23.5, RP11-1252D15.1, OR4C9P, OR8K5, KRTAP23-1, RP11-179H18.8, REXO1L8P, RP11-257I8.1, CYP2C61P, GNG5P5, RP11-5G18.2, RP11-621H8.1, RP11-815J4.5, MMP26, CTB-23I7.1, RP1-305B16.3, RPL23AP94, MLECP1, RP11-689E3.2, ZNF33CP,
RP11-290I21.2, PROS2P, RP11-925D8.1, RP11-172C16.5, AC024060.1, AC119403.1, VN1R3, RP11-452D2.1, AP000350.6, RP11-167P22.5, IFNA5, MTCO2P27, ENPP7P10, CUL1P1, SPINT4, KIR3DL1, RBM17P3, AC006987.6, RP11-383G6.4, AC026185.1, RP11-667M19.4, RP11-29O13.1, CTD-2026G22.1, RP11-56L13.4, GNAQP1,
AL590763.5, MDM2, LLNLF-18A12.1, RP11-341D18.6, FO538757.2, C1orf146, MTCO3P16, NOBOX, LLNLF-191C12.1, RP11-32B5.5, AC007562.1, RP11-325L12.5, RP11-347C18.4, SLC16A1P1, DUX4L29, ACTBP1, IGHV3-29, RP11-744O11.2, NXNL1, RP11-59H1.1, MLN, STX19, RCC2P7, HMGN1P30, UBE2V2P3,
KRT18P9, AC005077.8, ZNF572, CTC-325H20.7, RP11-520B13.8, TSEN15P2, RP11-241F15.9, RP11-90P5.1, OR7E128P, RPL21P54, YBX1P9, TMED11P, ADH7, CYP2C18, UBE2V2P4, PGAM1P4, OR10J2P, STK33P1, PGDP1, ADAM21P1, PRYP4, RP11-1281K21.1, DUTP1, RP13-977E11.1, CALHM4,
RP3-509I19.1, RP11-425D10.1, AC069368.3, CPSF4L, RP11-288C17.3, OR51H1, AC010904.1, RP11-160A9.3, TNFRSF17, RP11-123C21.1, RP11-797J4.1, RP11-216P16.4, RP11-454L9.2, OR5D16, DUXAP7, OTUD4P1, PCDHGB1, HSPE1P27, RP11-15J10.9, SUPT4H1P1, RPL32P34, GLIPR1L1, ZNF37CP, RP11-452K12.6, BX842568.2,
RP11-71H17.1, ANTXR1, RP3-400B16.2, H2AZP1, HCRTR2, AGRP, MTND6P5, RP11-204M4.1, MRPS10P1, AC023271.1, SLC6A6P1, RP11-382D8.3, NCAPGP2, UGT1A5, RP11-294C11.7, AC083760.1, RP11-488L18.6, CTD-2014N11.1, NUDT19P5, RP5-996D20.3, APCS, OR51G1, XPC, KRR1P1, RP11-950K24.2,
ADORA2BP1, GOLGA2P2Y, LSM1P1, RP11-366M4.12, PCOTH, RP11-241J12.1, USP9YP32, USP9YP7, OR7E59P, TNP1, RP11-793K1.1, CLIC4P1, PCDHGB2, RP11-893G17.4, RP11-44N21.2, SPATA2P1, PARD3B, SOCS5P4, OR10V2P, MTND1P16, GRIA1, SUB1P4, CDKL4, GIMAP3P, RPS20P33,
CTC-471F3.5, GRK6P1, AHCYP5, CTD-3018O17.5, PPP1R8P1, C1GALT1C1L, CCND2, HIRAP1, VN1R42P, CH17-118O6.4, CDC42EP3, RP11-497H16.5, KLK8, DNAJA1P4, RP13-461N9.2, SRIP2, AC012501.3, CTD-2057D4.2, NUTF2P5, AC008069.2, TNS3, OSBPL3, SMCO2, RP11-65E22.2, PSMA2P2,
CLDN24, OR2AG2, LRGUK, AC130360.8, OOSP1P1, AC011290.5, RP11-241F15.1, OR7E2P, MTCO3P35, CICP19, PABPN1L, CTB-127M13.1, XXBAC-BCX360G3.2, XXBAC-BPG554J19.2, TSSK4, AC073063.10, OR13I1P, GS1-165B14.2, RP11-3J10.7, XXBAC-BPG541D20.6, CTC-559E9.6, TRAK2, RP13-210D15.8, RP3-468K18.7, AC005042.2,
SMR3B, APOBEC3H, RP11-216L13.21, RP11-767L7.1, MUSK, LL0XNC01-37G1.2, TCEAL3, MTCO3P45, SOCS5P2, AC013474.4, AC098824.6, AC104073.1, BNIP3P42, MTND6P25, RP11-158M2.6, HMGN1P3, RP11-379K17.9, RP11-115P21.1, USP9YP15, TFAMP1, DUTP7, CACNG2, RP11-673D15.9, AC023491.2, MTND5P33
